umbilical cord morphogenesis (GO:0036304)
Homo sapiens, miEAA, GO Annotations indirect mature

microRNAs (24):
hsa-miR-1264 hsa-miR-128-3p hsa-miR-148b-3p hsa-miR-181a-5p hsa-miR-183-3p hsa-miR-208a-5p hsa-miR-208b-5p hsa-miR-30b-5p hsa-miR-3121-5p hsa-miR-335-5p hsa-miR-3691-5p hsa-miR-375-3p hsa-miR-376b-5p hsa-miR-376c-5p hsa-miR-410-3p hsa-miR-4326 hsa-miR-4452 hsa-miR-4635 hsa-miR-4752 hsa-miR-5701 hsa-miR-6079 hsa-miR-6512-5p hsa-miR-6833-5p hsa-miR-8056
